Organism: Homo sapiens
Source: DGIdb

Targets (4):
- ERBB3 (erb-b2 receptor tyrosine kinase 3): inhibitor; MyCancerGenomeClinicalTrial
- ERBB2 (erb-b2 receptor tyrosine kinase 2): inhibitor; CGI, CIViC, ChEMBL, GuideToPharmacology, MyCancerGenome, MyCancerGenomeClinicalTrial, TALC, TTD, TdgClinicalTrial
- ERBB4 (erb-b2 receptor tyrosine kinase 4): inhibitor; ChEMBL, GuideToPharmacology, MyCancerGenome, MyCancerGenomeClinicalTrial, TdgClinicalTrial
- EGFR (epidermal growth factor receptor): inhibitor; CIViC, CancerCommons, ChEMBL, DTC, FDA, GuideToPharmacology, MyCancerGenome, MyCancerGenomeClinicalTrial, OncoKB, PharmGKB, TALC, TTD, TdgClinicalTrial

Compound: DACOMITINIB ANHYDROUS
